# ABHD13

Organism: Homo sapiens
Source: miEAA, miRTarBase mature

microRNAs (22):
- hsa-miR-1277-5p
- hsa-miR-190a-3p
- hsa-miR-223-5p
- hsa-miR-3622a-3p
- hsa-miR-3622b-3p
- hsa-miR-3658
- hsa-miR-4477a
- hsa-miR-4639-5p
- hsa-miR-5011-5p
- hsa-miR-511-3p
- hsa-miR-548a-3p
- hsa-miR-548ar-3p
- hsa-miR-548az-3p
- hsa-miR-548e-3p
- hsa-miR-548f-3p
- hsa-miR-5580-3p
- hsa-miR-5582-3p
- hsa-miR-603
- hsa-miR-6507-5p
- hsa-miR-6765-3p
- hsa-miR-6867-5p
- hsa-miR-8485
